Organism: Homo sapiens
Source: Rat Genome Database disease ontology annotations
Evidence codes: IAGP association of genotype and phenotype

Genes annotated directly (1):
- ESRP1 (epithelial splicing regulatory protein 1): IAGP from ClinVar; IAGP from OMIM; IAGP from ClinVar PMID:25741868

Disease: autosomal recessive nonsyndromic deafness 109
An autosomal recessive nonsyndromic deafness characterized by bilateral congenital severe to profound sensorineural hearing loss and vestibular dysplasia without balance or movement issues that has material basis in homozygous or compound heterozygous mutation in the ESRP1 gene on chromosome 8q22.1.
Identifier: DOID:0111639
Synonyms: autosomal recessive deafness-109; DFNB109; ESRP1-related condition; HEARING LOSS, AUTOSOMAL RECESSIVE 109
Parent terms: is a autosomal recessive nonsyndromic deafness
